microRNA set: purine ribonucleoside triphosphate binding
Species: Homo sapiens
Database: miEAA, miRPathDB GO Molecular function mature

microRNAs (71):
- hsa-let-7b-5p
- hsa-miR-1-5p
- hsa-miR-100-5p
- hsa-miR-101-3p
- hsa-miR-101-5p
- hsa-miR-103a-3p
- hsa-miR-107
- hsa-miR-1233-5p
- hsa-miR-125a-5p
- hsa-miR-125b-5p
- hsa-miR-1296-5p
- hsa-miR-133b
- hsa-miR-139-5p
- hsa-miR-145-5p
- hsa-miR-148a-3p
- hsa-miR-149-5p
- hsa-miR-152-3p
- hsa-miR-155-5p
- hsa-miR-15a-5p
- hsa-miR-15b-5p
- hsa-miR-16-5p
- hsa-miR-181a-2-3p
- hsa-miR-186-5p
- hsa-miR-18a-5p
- hsa-miR-192-5p
- hsa-miR-193b-3p
- hsa-miR-195-5p
- hsa-miR-197-3p
- hsa-miR-199a-3p
- hsa-miR-19a-3p
- hsa-miR-203a-3p
- hsa-miR-205-5p
- hsa-miR-21-5p
- hsa-miR-214-3p
- hsa-miR-215-5p
- hsa-miR-218-5p
- hsa-miR-221-3p
- hsa-miR-222-3p
- hsa-miR-26a-5p
- hsa-miR-2909
- hsa-miR-30a-5p
- hsa-miR-324-3p
- hsa-miR-324-5p
- hsa-miR-331-3p
- hsa-miR-34a-5p
- hsa-miR-34b-3p
- hsa-miR-361-5p
- hsa-miR-376c-3p
- hsa-miR-424-5p
- hsa-miR-4278
- hsa-miR-451a
- hsa-miR-4682
- hsa-miR-4683
- hsa-miR-484
- hsa-miR-497-5p
- hsa-miR-503-5p
- hsa-miR-518b
- hsa-miR-518c-3p
- hsa-miR-5680
- hsa-miR-615-3p
- hsa-miR-625-3p
- hsa-miR-6716-3p
- hsa-miR-6774-3p
- hsa-miR-744-5p
- hsa-miR-7846-3p
- hsa-miR-877-3p
- hsa-miR-92a-3p
- hsa-miR-93-3p
- hsa-miR-96-5p
- hsa-miR-99a-5p
- hsa-miR-99b-5p
